Organism: Homo sapiens
Source: ChEA3 tissue library, muscle
Content: genes co-expressed with the factor in samples of this tissue

Co-expressed genes (300):
ZNF879 ZNF658 HFM1 ZNF586 ZSCAN31 TEX56P TTC33 GIN1 ZCCHC4 ZNF132 TRIM13 ZNF566 ZNF790 H4C16 IBTK CCDC7 ZNF181 PEX2 NUDT12 RBM14-RBM4 SYCP3 C14orf39 VPS8 CEP70 MFSD8
ARHGEF33 ANKAR PCMTD1 TEFM SPATA7 CEP83 SEPSECS AL356053.1 SNX13 ZNF252P ZNF420 METTL15 ZNF680 ZNF197 PTPN4 PDIK1L HCFC2 ZNF540 ZNF17 VEZT AP4S1 GYPB RFESD CAPZA2 RYKP1
HELQ P2RY12 ZNF253 ZNF638 MFSD11 CDC5L SPAST ZNF671 RELL1 ZBED8L SNHG33 PMS2P2 CCDC134 LMBRD2 RP1-169K13.3 TBC1D23 SFTPA1 DCUN1D1 ZNF772 ZDHHC2 CRBN TRAPPC11 ARHGAP11B ZBED8 AC003002.4
LTN1 ZFP30 MFN1 PMS2P7 SAMD13 FBXO38 DBP FAM185A TRAF6 CTD-2245F17.3 KLHL24 C8orf44-SGK3 SWT1 NPM1P14 FERRY3 ZNF501 CCDC142 TOGARAM1 KLHDC1 AD000671.6 THAP9 AL358852.1 FBXL4 HPGDS ZSCAN23
ZFX ABCB5 RP11-701H24.9 RELCH GPBP1L1 HOXA10-HOXA9 H2BC6 KLHL35 ZNF417 ZNF780B LRRC37A3 ZNF418 RP5-874C20.8 ZNF776 CEP85L COMMD3-BMI1 GSTA9P ZBTB44 DPY19L1P1 AHSP MORC3 ZNF25 CRPPA ZNF79 RINT1
STYX SCUBE2 METTL25 ZNF510 ZIC4 NEDD1 SP4 MRPS30 DENND1B BARD1 FGGY UBXN2A KRABD2 RP11-567M21.3 SLC25A46 ZNF235 TXNL1 CTD-3105H18.16 ACOX1 NUDT13 ZC3H12C H2BP2 MIA2 APPL1 ZNF543
LNP1 F9 B3GALNT2 SAMD8 AC003002.6 RP11-177N22.2 ZNF248 DNAJC17 ZNF44 AC006427.2 TRGV10 TMCC1P1 ZNF573 AC004076.9 UBAP2 RP11-589N15.1 DBT FSBP KANSL1L TOMM70 USP15 LONRF2P2 N4BP2L2 AC104389.1 MARK3P3
RP1-261G23.4 CTD-2554C21.1 MRPL19 RP11-347H15.2 RP5-1132H15.3 DUSP19 CD80 RETN PEX13 MSGN1 SMAD4 PCMTD1P7 ZNF808 RP11-259P6.3 SLU7 OR7E148P PRKAA2 EXOC5P1 RP11-1K3.1 OMA1 RP11-511I11.1 CEP192 DNAJB5P1 FBXO3 VN2R19P
PPP1R3A AC010522.1 FSD1L TRIM23 ZNF14 GALK2 C2CD4B PPP4R3B ANKRD13C SIM1 HECTD1 BNIP2 NEK10 NUDT4B NUDT4P2 CATSPERE ZDHHC21 RP11-342F17.2 AC006994.1 ARL5A H3C6 SDR16C5 VSIG8 CATIP PYGO1
C19orf44 FBXL5 JAK2 HES7 CAMSAP2 TRAPPC8 IKZF2 UBE3A FAABTP APLF DPP8 CDKAL1 ZNF394 RMND5A ANO5 SYNJ2BP VPS13A TNKS2 OPA1 TDRD3 DNAJC27 LNPK WDR7 H2BC15 ZNF546
NCOA4 SPPL2A ZNF227 FANCM PRSS57 ENDOD1 ZNF433 C9 ZFP3 H4C9 AP5M1 TUBA5P PPM1A MIGA1 ZXDA MLH3 ZNF91 AC096949.1 HELZ CR1L RANBP6 RTL1 ANAPC1 UBR2 RP11-318A15.7
FLACC1 FBXW7 SEPTIN7P3 KLHL8 FYTTD1 RP11-490K7.4 ADRB2 HBZ MLH1 CTD-2213F21.1 ZNF805 NAA30 ERBIN AKAP19 PRKG1 MPP7 BRWD1 ZNF441 FRMD7 FRMPD2B KMT5B SOS2 SOCS6 DNAJC24 CAPSL

Transcription factor: ZNF491 (zinc finger protein 491)
